COMPOUND 16 [PMID: 31498617]
Homo sapiens, DGIdb

Targets (4):
- MRGPRX1 (MAS related GPR family member X1): agonist; GuideToPharmacology
- OPRD1 (opioid receptor delta 1): GuideToPharmacology
- OPRK1 (opioid receptor kappa 1): GuideToPharmacology
- OPRM1 (opioid receptor mu 1): GuideToPharmacology
